TP53 (Homo sapiens): relations recorded in curated interaction databases (part 1 of 4)

TP53 interacts with AAMP (BIND) [PMID 15780936, 16009130]; AARS1 (BioGRID) [PMID 32807901]; AATF (BioGRID) [PMID 25996291, 31363146]; AATK (IntAct/BioGRID) [PMID 35384245]; ABCE1 (BioGRID) [PMID 25659154]; ABCF1 (BioGRID) [PMID 32807901]; ABCF2 (BioGRID) [PMID 32807901]; ABL1 (BioGRID/HPRD) [PMID 10629029, 10713716]; ABR (BioGRID) [PMID 23443559, 32807901]; ABRAXAS2 (IntAct/BioGRID) [PMID 25283148, 26186194, 28514442, 32807901, 33961781]; ACACA (BioGRID) [PMID 31152661]; ACAD10 (BioGRID) [PMID 32807901]; ACADM (BioGRID) [PMID 32807901]; ACBD3 (BioGRID) [PMID 32807901]; ACE2 (BioGRID) [PMID 34709727, 36057605]; ACIN1 (IntAct) [PMID 34591642]; ACKR3 (IntAct/BioGRID) [PMID 27229929]; ACLY (BioGRID) [PMID 32807901]; ACO2 (IntAct/BioGRID) [PMID 35140242]; ACR (BIND) [PMID 14980218]; ACSL4 (BioGRID) [PMID 23443559]; ACTA1 (HPRD) [PMID 11821948]; ACTA2 (BioGRID) [PMID 23443559]; ACTB (BioGRID) [PMID 23443559, 25144556]; ACTBL2 (BioGRID) [PMID 25144556].
TP53 interacts with ACTG1 (BioGRID) [PMID 32807901]; ACTL6A (BioGRID) [PMID 17878219]; ACTN4 (BioGRID) [PMID 32807901]; ACTR10 (IntAct) [PMID 20227041]; ACTR3 (BioGRID) [PMID 34079125]; ADAM9 (BioGRID) [PMID 32807901]; ADAR (BioGRID) [PMID 32807901]; ADCK5 (BioGRID) [PMID 32807901]; ADD1 (BioGRID) [PMID 32807901]; ADD3 (BioGRID) [PMID 32807901]; ADH5 (BioGRID) [PMID 20308539]; ADNP (BioGRID) [PMID 32807901, 34795231]; AFG1L (BIND) [PMID 15660129, 15674334, 15856012, 15989967, 16009130]; AGBL2 (BioGRID) [PMID 20308539]; AGGF1 (BioGRID) [PMID 33069768]; AGO1 (BioGRID) [PMID 20308539, 24778252, 32807901]; AGO2 (BioGRID) [PMID 20308539, 32807901]; AGT (BioGRID) [PMID 22416758]; AGTPBP1 (BioGRID) [PMID 32807901]; AGTRAP (BioGRID) [PMID 32807901]; AHCTF1 (BioGRID) [PMID 32807901]; AHCY (IntAct/BioGRID) [PMID 34591612]; AHCYL1 (IntAct) [PMID 34591642]; AHNAK (BioGRID) [PMID 30503554]; AIFM1 (BioGRID) [PMID 32807901].
TP53 interacts with AIFM2 (BioGRID) [PMID 23443559]; AIMP2 (IntAct/DIP/BioGRID) [PMID 18695251, 31792442]; AIPL1 (IntAct/BioGRID) [PMID 27173435]; AK6 (HPRD) [PMID 7761466]; AKAP12 (BIND/BioGRID) [PMID 15660129, 15674334, 15856012, 15989967, 16009130, 23443559]; AKAP5 (BioGRID) [PMID 31182485]; AKAP8L (BioGRID) [PMID 32807901]; AKT1 (BioGRID) [PMID 28205554]; AKT1S1 (BIND) [PMID 16009130]; ALDH18A1 (BioGRID) [PMID 32807901]; ALDH8A1 (BIND) [PMID 15660129, 15674334, 15856012, 15989967, 16009130]; ALG6 (BioGRID) [PMID 32807901]; ALYREF (BioGRID) [PMID 25144556]; AMPD2 (IntAct) [PMID 34591642]; ANAPC2 (BioGRID) [PMID 34079125]; ANG (BioGRID) [PMID 22266868]; ANK2 (IntAct/BioGRID) [PMID 20195357]; ANK3 (IntAct/BioGRID) [PMID 34591612]; ANKRD2 (BioGRID/HPRD) [PMID 15136035]; ANKRD27 (BioGRID) [PMID 32807901]; ANKRD36C (BioGRID) [PMID 32807901]; ANTKMT (IntAct/BioGRID/HPRD) [PMID 16169070]; ANXA1 (BioGRID) [PMID 27584794]; ANXA2 (BioGRID) [PMID 9315650, 32807901]; ANXA3 (IntAct/BioGRID/HPRD) [PMID 16169070].
TP53 interacts with ANXA7 (IntAct/BioGRID) [PMID 21900206, 29653964]; AP1B1 (BIND/BioGRID) [PMID 14980218, 32807901]; AP1G1 (BioGRID) [PMID 32807901]; AP2B1 (BioGRID) [PMID 31152661, 32807901]; AP3B1 (BioGRID) [PMID 32807901]; AP3D1 (BioGRID) [PMID 32807901]; APAF1 (BioGRID) [PMID 32807901]; APBB2 (BioGRID) [PMID 17567906]; APEH (BioGRID) [PMID 32807901]; APEX1 (BIND/BioGRID/HPRD) [PMID 9119221, 15824742]; APOH (IntAct/BioGRID) [PMID 18230642, 18624398, 32807901]; APPL1 (IntAct/BioGRID) [PMID 25814554, 32807901]; APTX (IntAct/BioGRID) [PMID 15044383]; AR (IntAct) [PMID 19481544]; ARAF (BioGRID) [PMID 28205554]; ARGLU1 (BioGRID) [PMID 32807901]; ARHGAP20 (BioGRID) [PMID 32807901]; ARHGAP5 (BioGRID) [PMID 32807901]; ARHGEF17 (BioGRID) [PMID 23443559]; ARHGEF26 (BioGRID) [PMID 32807901]; ARHGEF4 (BioGRID) [PMID 32203420]; ARID1A (BioGRID) [PMID 21900401]; ARID3A (BioGRID) [PMID 15017387, 34795231]; ARID3B (BioGRID) [PMID 32807901, 34795231]; ARIH2 (IntAct/BioGRID/HPRD) [PMID 16169070, 22819825].
TP53 interacts with ARL3 (IntAct/BioGRID/HPRD) [PMID 16169070]; ARL6IP1 (BioGRID) [PMID 32807901]; ARL6IP4 (BioGRID) [PMID 32807901]; ARL6IP5 (BioGRID) [PMID 32807901]; ARNT (BioGRID) [PMID 28205554]; ARRB1 (IntAct/DIP/BioGRID) [PMID 21857681]; ASCC2 (BIND) [PMID 14980218]; ASF1A (BioGRID) [PMID 20308539]; ASH2L (IntAct/DIP/BioGRID) [PMID 19433796, 23870121, 33961781]; ASIC4 (BIND) [PMID 15780936, 16009130]; ASPH (BioGRID) [PMID 32807901]; ASPM (BioGRID) [PMID 20308539, 32807901]; ASXL2 (BioGRID) [PMID 19001415, 23431171]; ATAD3A (IntAct) [PMID 22653443]; ATAD3B (IntAct) [PMID 22653443]; ATF1 (BioGRID) [PMID 32807901]; ATF3 (BIND/IntAct/BioGRID/HPRD) [PMID 11792711, 15933712, 16169070, 24554706, 31796886]; ATG7 (IntAct/DIP) [PMID 22499945]; ATIC (IntAct/BioGRID) [PMID 34591612]; ATM (BIND/IntAct/DIP/BioGRID/HPRD) [PMID 9765199, 9843217, 10608806, 10713094, 10744722, 10864201 and 25 more]; ATP1A1 (BioGRID) [PMID 32807901]; ATP2A2 (BioGRID) [PMID 32807901]; ATP5F1A (BioGRID) [PMID 23443559]; ATP5PO (BIND) [PMID 14980218]; ATP6V0A1 (BioGRID) [PMID 32807901].
TP53 interacts with ATP8A2 (BioGRID) [PMID 32807901]; ATR (BIND/IntAct/BioGRID/HPRD) [PMID 9765199, 10435622, 10608806, 11459832, 15082766, 15159397 and 3 more]; ATRX (BioGRID) [PMID 12750285, 23329831, 28875283]; ATXN3 (BioGRID) [PMID 27851749]; AURKA (BIND/IntAct/BioGRID/HPRD) [PMID 12198151, 14702041, 21761334, 23201157, 26186194, 28514442 and 1 more]; AURKB (IntAct/BioGRID) [PMID 20959462, 29340707]; AXIN1 (IntAct/BioGRID) [PMID 19731416, 21057547, 23826318]; AZGP1 (BioGRID) [PMID 32807901]; BAAT (BioGRID) [PMID 32807901]; BABAM2 (BioGRID) [PMID 14636569]; BACH1 (BioGRID) [PMID 19011633, 22348305, 28000777]; BAG2 (IntAct/BioGRID) [PMID 22653443, 23443559, 25144556, 27807478, 34591612, 35140242]; BAG5 (IntAct/BioGRID) [PMID 25144556, 27807478, 34591612, 35140242]; BAG6 (IntAct/BioGRID) [PMID 22653443, 31647545]; BAGE3 (BIND) [PMID 14980218]; BAIAP2L1 (BioGRID) [PMID 21887275]; BAK1 (BIND/BioGRID/HPRD) [PMID 15077116, 21712378, 25408501, 27818144, 32064756]; BANP (IntAct/BioGRID/HPRD) [PMID 15701641, 19303885, 20075864, 22074660]; BAP1 (BioGRID) [PMID 35446349, 35584569]; BARD1 (BIND/IntAct/BioGRID/HPRD) [PMID 14636569, 15782130, 21742769, 26022179]; BAX (BIND/IntAct/DIP/BioGRID) [PMID 15607964, 15710329, 16009130, 24814347, 25115399, 25241761 and 1 more]; BBC3 (BIND/BioGRID/HPRD) [PMID 16009130, 16151013, 27626385]; BBS7 (BioGRID) [PMID 32807901]; BCAP31 (BioGRID) [PMID 32807901]; BCAS3 (BioGRID) [PMID 34240781].
TP53 interacts with BCAS4 (BioGRID) [PMID 34240781]; BCCIP (BioGRID) [PMID 17135243, 31035388]; BCL2 (IntAct/BioGRID/HPRD) [PMID 12667443, 16443602, 19521340, 21597459, 21624955, 23316052 and 2 more]; BCL2L1 (BIND/IntAct/DIP/BioGRID/HPRD) [PMID 12667443, 14963330, 16151013, 20837658, 21900206, 24474649 and 5 more]; BCL2L11 (BIND) [PMID 15780936, 16009130]; BCL2L12 (BioGRID) [PMID 20837658]; BCL2L2 (BioGRID) [PMID 24491548, 25115399]; BCL2L2-PABPN1 (BioGRID) [PMID 24491548, 25115399]; BCL3 (HPRD) [PMID 14678988]; BCL6 (IntAct/BioGRID) [PMID 25402006]; BCOR (BioGRID) [PMID 34795231]; BCR (IntAct/BioGRID/HPRD) [PMID 16169070, 25241761]; BECN1 (BioGRID) [PMID 28128446, 34335587]; BHLHE40 (IntAct/DIP/BioGRID) [PMID 17347673, 22723347]; BICD1 (BioGRID) [PMID 28718761]; BID (BIND) [PMID 14980218]; BIK (BIND) [PMID 14980218]; BIRC3 (BIND/BioGRID) [PMID 15897882, 30948266]; BIRC6 (BioGRID) [PMID 25196217]; BLM (BIND/IntAct/BioGRID/HPRD) [PMID 11399766, 11781842, 12080066, 12606585, 15064730, 15364958 and 6 more]; BLTP3A (IntAct) [PMID 34591642]; BLVRB (BIND) [PMID 16009130]; BMI1 (BioGRID) [PMID 22907436, 24039897, 34270461]; BMP1 (IntAct/BioGRID) [PMID 18230642, 18624398]; BMS1 (BioGRID) [PMID 32807901].
TP53 interacts with BMX (IntAct) [PMID 16186805]; BNC2 (BioGRID) [PMID 32807901]; BNIP3L (BIND) [PMID 15607964]; BOP1 (BioGRID) [PMID 32807901]; BPTF (BioGRID) [PMID 32807901]; BRCA1 (BIND/IntAct/DIP/BioGRID/HPRD) [PMID 9482880, 9582019, 9926942, 14636569, 14710355, 15571721 and 7 more]; BRCA2 (IntAct/DIP/BioGRID/HPRD) [PMID 9811893, 14636569, 20421506, 32807901, 34795231]; BRCC3 (IntAct/BioGRID) [PMID 14636569, 27229929]; BRD1 (IntAct/BioGRID) [PMID 24981860, 31753913]; BRD2 (BIND/BioGRID) [PMID 15660129, 15674334, 15856012, 15989967, 16009130, 30554943]; BRD3 (BioGRID) [PMID 30554943, 31753913]; BRD4 (IntAct/BioGRID) [PMID 10618715, 22761572, 29172540, 30554943, 31239290, 32416067 and 1 more]; BRD7 (IntAct/DIP/BioGRID) [PMID 20228809, 20660729, 30940648]; BRD8 (BioGRID) [PMID 20308539, 31753913]; BRDT (BioGRID) [PMID 30554943]; BRF1 (BioGRID/HPRD) [PMID 8943363]; BRINP1 (BioGRID) [PMID 25732823]; BRPF3 (BioGRID) [PMID 31753913]; BRSK2 (BioGRID) [PMID 32807901]; BRWD1 (BIND) [PMID 14980218]; BTBD2 (IntAct/BioGRID/HPRD) [PMID 16169070]; BTF3 (BioGRID) [PMID 33644029]; BTK (BioGRID/HPRD) [PMID 15355990, 32807901]; BTRC (IntAct/DIP/BioGRID) [PMID 19196987, 21521785]; BUB1B (BioGRID) [PMID 32807901].
TP53 interacts with BUB3 (BioGRID) [PMID 32807901]; C10orf90 (BioGRID) [PMID 24240685, 26223354]; C19orf44 (BioGRID) [PMID 32807901]; C1QTNF2 (BIND) [PMID 15016801]; C4A (BioGRID) [PMID 32807901]; C4B (BioGRID) [PMID 32807901]; C4BPB (BioGRID) [PMID 32807901]; C4B_2 (BioGRID) [PMID 32807901]; C9orf78 (BioGRID) [PMID 35241646]; CABLES1 (IntAct/BioGRID/HPRD) [PMID 11706030, 14637168]; CABLES2 (BioGRID/HPRD) [PMID 14637168]; CACNB3 (BIND) [PMID 15735750, 15897882, 16009130]; CAD (BioGRID) [PMID 23443559, 32807901]; CADM2 (BioGRID) [PMID 32807901]; CAGE1 (BIND/BioGRID) [PMID 15660129, 15674334, 15856012, 15989967, 16009130, 32807901]; CALD1 (BioGRID) [PMID 25144556]; CALML5 (BioGRID) [PMID 32807901]; CANX (BioGRID) [PMID 32807901]; CAP2 (BioGRID) [PMID 32807901]; CAPG (BioGRID) [PMID 18307271]; CAPN1 (BioGRID/HPRD) [PMID 12432277, 23443559]; CAPN8 (BioGRID) [PMID 32807901]; CAPZB (BioGRID) [PMID 25144556]; CARM1 (BIND/BioGRID) [PMID 15186775, 29653964]; CASP1 (IntAct) [PMID 11278253].
TP53 interacts with CASP14 (BioGRID) [PMID 32807901, 34795231]; CASP3 (BioGRID) [PMID 21307660]; CASP6 (IntAct) [PMID 32814053]; CASP7 (BioGRID) [PMID 32807901]; CASP8 (BioGRID) [PMID 17290218]; CAVIN2 (BioGRID) [PMID 31152661]; CBL (BioGRID/HPRD) [PMID 18632619, 35931247]; CBLB (BioGRID) [PMID 29940895]; CBLC (BioGRID) [PMID 28205554]; CBLL2 (BioGRID) [PMID 27249653]; CC2D2B (BioGRID) [PMID 32807901]; CCAR1 (BioGRID) [PMID 18382127, 32807901]; CCAR2 (IntAct/DIP) [PMID 18235501]; CCDC106 (IntAct/BioGRID/HPRD) [PMID 16169070, 20159018, 30885251]; CCDC175 (BioGRID) [PMID 32807901]; CCDC3 (BioGRID) [PMID 36396725]; CCDC8 (IntAct/BioGRID) [PMID 22084066, 22653443, 23443559, 24711643, 35140242]; CCDC91 (BioGRID) [PMID 32807901]; CCL18 (IntAct/BioGRID/HPRD) [PMID 16169070]; CCN2 (BIND) [PMID 15660129, 15674334, 15856012, 15989967, 16009130]; CCNA1 (BioGRID) [PMID 21930790]; CCNA2 (BIND/BioGRID/HPRD) [PMID 10559988, 10884347]; CCND1 (BioGRID) [PMID 27129163]; CCND2 (BIND) [PMID 15735750, 15897882, 16009130]; CCNF (BioGRID) [PMID 36114006].
TP53 interacts with CCNG1 (BioGRID/HPRD) [PMID 12556559, 12642871]; CCNH (BioGRID/HPRD) [PMID 9840937]; CCNL1 (BioGRID) [PMID 32807901]; CCNT1 (BioGRID) [PMID 32807901]; CCT2 (IntAct/BioGRID) [PMID 22653443, 23443559, 25144556, 31152661, 35140242]; CCT3 (IntAct/BioGRID) [PMID 22653443, 23443559, 25144556, 35140242]; CCT4 (IntAct/BioGRID) [PMID 22653443, 23443559, 25144556, 31152661, 35140242]; CCT5 (IntAct/BioGRID/HPRD) [PMID 16169070, 22653443, 23443559, 25144556, 31152661, 35140242]; CCT6A (IntAct/BioGRID) [PMID 22653443, 23443559, 25144556, 35140242]; CCT7 (IntAct/BioGRID) [PMID 22653443, 23443559, 25144556, 31152661, 35140242]; CCT8 (IntAct/BioGRID) [PMID 22653443, 23443559, 25144556]; CD209 (BIND) [PMID 16009130]; CD40LG (HPRD) [PMID 12011072]; CD47 (BioGRID) [PMID 32807901]; CD81 (BioGRID) [PMID 32807901]; CDC14A (BioGRID/HPRD) [PMID 10644693]; CDC14B (BioGRID/HPRD) [PMID 10644693]; CDC25C (BIND/BioGRID/HPRD) [PMID 10853038, 15574328, 21930790]; CDC42 (IntAct/BioGRID/HPRD) [PMID 16169070, 31478661]; CDC42EP5 (BIND) [PMID 16009130]; CDC6 (BioGRID) [PMID 32807901]; CDCA3 (BIND) [PMID 15735750, 15897882, 16009130]; CDIPT (BioGRID) [PMID 32807901]; CDK1 (DIP/BioGRID/HPRD) [PMID 9467949, 10884347, 11327730, 21930790]; CDK2 (IntAct/BioGRID/HPRD) [PMID 10884347, 19556892, 25241761].
TP53 interacts with CDK4 (BIND/BioGRID) [PMID 15735750, 15897882, 16009130, 28205554, 28218424]; CDK5 (BioGRID/HPRD) [PMID 11483158, 17591690]; CDK6 (BioGRID) [PMID 28205554]; CDK7 (IntAct/BioGRID/HPRD) [PMID 9315650, 9372954, 9840937, 32707033]; CDK8 (BioGRID) [PMID 10024883]; CDK9 (BioGRID/HPRD) [PMID 16552184, 16741955, 17942552]; CDKL2 (IntAct/BioGRID) [PMID 32707033]; CDKN1A (BIND/IntAct/BioGRID/HPRD) [PMID 9121469, 11896572, 12897156, 15525514, 15574328, 15660129 and 19 more]; CDKN1B (BIND) [PMID 15735750, 15897882, 16009130]; CDKN1C (BioGRID) [PMID 12665691]; CDKN2A (IntAct/DIP/BioGRID) [PMID 9529249, 9653180, 9724636, 12446718, 12640129, 12740913 and 8 more]; CDKN2AIP (BioGRID) [PMID 34795231]; CDKN2B (BioGRID) [PMID 28205554]; CDKN2C (IntAct/BioGRID/HPRD) [PMID 16169070]; CDS2 (BioGRID) [PMID 32807901]; CDY1 (BioGRID) [PMID 32807901]; CDY1B (BioGRID) [PMID 32807901]; CEBPB (IntAct) [PMID 16227626]; CEBPZ (IntAct/BioGRID/HPRD) [PMID 12534345]; CECR2 (BioGRID) [PMID 31753913]; CELA2B (IntAct/BioGRID) [PMID 26186194, 28514442, 33961781]; CELSR1 (BIND) [PMID 14980218]; CENPE (BioGRID) [PMID 32807901]; CENPJ (BioGRID) [PMID 32807901]; CENPX (HPRD) [PMID 17347673].
TP53 interacts with CEP120 (IntAct/BioGRID) [PMID 26638075]; CEP128 (IntAct/BioGRID) [PMID 26638075]; CEP135 (IntAct/BioGRID) [PMID 26638075, 34079125]; CEP152 (IntAct/BioGRID) [PMID 26638075]; CEP164 (BioGRID) [PMID 19197159]; CEP295 (BioGRID) [PMID 32807901]; CEP350 (BioGRID) [PMID 32807901]; CEP55 (BioGRID) [PMID 23443559]; CEPT1 (BioGRID) [PMID 32807901]; CETP (IntAct/BioGRID) [PMID 27229929]; CFAP298 (BIND) [PMID 14980218]; CFDP1 (HPRD) [PMID 15907477]; CFLAR (BioGRID) [PMID 18559494, 21474069]; CFTR (IntAct/BioGRID) [PMID 26618866, 29924966, 31324722, 36012204]; CGAS (BIND) [PMID 15660129, 15674334, 15856012, 15989967, 16009130]; CGNL1 (BioGRID) [PMID 32807901]; CHD3 (BIND/BioGRID/HPRD) [PMID 10961991, 15383276]; CHD4 (BioGRID) [PMID 32807901]; CHD8 (BioGRID) [PMID 19151705]; CHEK1 (BIND/IntAct/BioGRID/HPRD) [PMID 10673501, 11896572, 12756247, 15016801, 15364958, 16511572 and 1 more]; CHEK2 (BIND/IntAct/BioGRID/HPRD) [PMID 10673501, 10710310, 10724175, 12810724, 12897801, 15862297 and 3 more]; CHM (BioGRID) [PMID 32807901]; CHMP4B (BioGRID) [PMID 25144556]; CHORDC1 (BioGRID) [PMID 32807901]; CHPT1 (BioGRID) [PMID 32807901].
TP53 interacts with CHST9 (BioGRID) [PMID 32807901]; CHUK (IntAct/BioGRID/HPRD) [PMID 11805286, 17434128, 32707033]; CIAO3 (BioGRID) [PMID 32807901]; CIC (BioGRID) [PMID 29844126]; CILK1 (IntAct/BioGRID) [PMID 23602568]; CIT (BioGRID) [PMID 32807901]; CITED1 (IntAct) [PMID 20227041]; CITED2 (BIND) [PMID 15660129, 15674334, 15856012, 15989967, 16009130]; CKAP2 (BioGRID) [PMID 32807901]; CKAP2L (BioGRID) [PMID 32807901]; CKAP4 (BioGRID) [PMID 25144556]; CLCN7 (BioGRID) [PMID 32807901]; CLEC4D (BioGRID) [PMID 34709727]; CLEC4E (BioGRID) [PMID 34709727]; CLIP2 (BioGRID) [PMID 32807901]; CLK3 (IntAct/BioGRID) [PMID 23602568]; CLPTM1 (BioGRID) [PMID 32807901]; CLTA (BioGRID) [PMID 25144556]; CLTB (BioGRID) [PMID 25144556]; CLTC (BioGRID) [PMID 25144556, 29653964, 32807901]; CLU (BIND) [PMID 14623878, 15607964, 15674334]; CLUAP1 (BioGRID) [PMID 29615496]; CLUH (IntAct/BioGRID) [PMID 32807901, 34591612]; CMTM6 (BioGRID) [PMID 32807901]; CMTR1 (BioGRID) [PMID 32807901].
TP53 interacts with CNGB3 (BIND) [PMID 14623878, 15607964, 15674334]; CNIH4 (BioGRID) [PMID 32807901]; CNOT3 (BIND) [PMID 16009130]; CNR1 (BIND) [PMID 15660129, 15674334, 15856012, 15989967, 16009130]; CNTD1 (BioGRID) [PMID 32807901]; COA1 (BioGRID) [PMID 31152661]; COL6A5 (BioGRID) [PMID 32807901]; COLGALT1 (IntAct) [PMID 22653443]; COP1 (BIND/IntAct/BioGRID/HPRD) [PMID 15103385, 16931761, 21625211, 23736031, 27534417, 29379285]; COPB1 (BioGRID) [PMID 32807901, 35831314]; COPB2 (BioGRID) [PMID 32807901]; COPG1 (BioGRID) [PMID 32807901]; COPS2 (BioGRID/HPRD) [PMID 11285227, 16045761, 35831314]; COPS3 (BioGRID/HPRD) [PMID 11285227, 35831314]; COPS4 (IntAct/BioGRID/HPRD) [PMID 11285227, 22653443, 24725084, 35831314]; COPS5 (BioGRID/HPRD) [PMID 11285227, 16624822, 16936264, 17879958, 24725084, 28539160 and 1 more]; COPS6 (BioGRID/HPRD) [PMID 11285227, 35831314]; COPS7A (BioGRID/HPRD) [PMID 11285227, 35831314]; COPS8 (BioGRID/HPRD) [PMID 11285227, 35831314]; COQ9 (BioGRID) [PMID 32807901]; CORO1C (BioGRID) [PMID 25144556]; CORO7 (BioGRID) [PMID 32807901]; COX17 (IntAct/BioGRID/HPRD) [PMID 16169070]; COX5B (BIND) [PMID 15780936, 16009130]; CPNE5 (BIND) [PMID 15574328].
TP53 interacts with CPNE7 (BioGRID) [PMID 23443559]; CPSF6 (DIP) [PMID 24667498]; CPT1A (BioGRID) [PMID 32807901]; CPT1B (IntAct) [PMID 20227041]; CR2 (BIND/HPRD) [PMID 7753047]; CRBN (BioGRID) [PMID 30683842]; CREB1 (BIND/IntAct/BioGRID) [PMID 10848610, 15780936, 16009130, 16611888, 21295542, 25241761]; CREBBP (BIND/IntAct/DIP/BioGRID/HPRD) [PMID 9194564, 9288775, 10196247, 10473588, 10551785, 10648616 and 28 more]; CREBZF (BioGRID) [PMID 22983008, 24200963]; CRK (IntAct/BioGRID) [PMID 25814554]; CRTC2 (BioGRID) [PMID 23443559]; CRYAB (BioGRID) [PMID 19343786, 19799611]; CRYZL1 (BIND) [PMID 14980218]; CSAG2 (IntAct) [PMID 32761762]; CSAG3 (IntAct) [PMID 32761762]; CSDE1 (BioGRID) [PMID 32807901]; CSE1L (IntAct) [PMID 17719542]; CSNK1A1 (BioGRID/HPRD) [PMID 9765199, 10734067, 19759023, 27114532, 29593330, 30598450]; CSNK1A1L (BioGRID) [PMID 31152661]; CSNK1D (IntAct/BioGRID/HPRD) [PMID 9349507, 16870621, 17101137, 18246126, 25241761]; CSNK1E (BIND/IntAct/BioGRID) [PMID 14980218, 25241761]; CSNK2A1 (IntAct/BioGRID/HPRD) [PMID 10747897, 12393879, 12628923, 15358769, 22975381, 23443559 and 3 more]; CSNK2A2 (IntAct/BioGRID) [PMID 12393879, 22653443, 34591612, 34591642, 35271311]; CSNK2B (IntAct/BioGRID/HPRD) [PMID 10214938, 12393879, 21675959, 22653443]; CST6 (BioGRID) [PMID 32807901].
TP53 interacts with CSTA (BioGRID) [PMID 32807901]; CTBP1 (BioGRID) [PMID 18765668]; CTSB (BioGRID) [PMID 34709727]; CTSL (BioGRID) [PMID 34709727]; CTSS (BioGRID) [PMID 34709727]; CUL1 (BioGRID) [PMID 32807901]; CUL2 (BioGRID) [PMID 32807901]; CUL3 (BioGRID) [PMID 35563538]; CUL4A (BioGRID) [PMID 16861890, 34240781]; CUL4B (BioGRID) [PMID 24452595, 31570706]; CUL7 (IntAct/BioGRID) [PMID 16547496, 16875676, 17229476, 17298945, 17332328, 17942889 and 16 more]; CUL9 (BIND/IntAct/BioGRID/HPRD) [PMID 12526791, 15558054, 16875676, 17229476, 17332328, 17380154 and 14 more]; CXXC1 (IntAct/BioGRID) [PMID 23870121, 32807901]; CYB5R3 (BIND) [PMID 14980218]; CYLD (BioGRID) [PMID 27561390, 35131382]; CYTH2 (BIND) [PMID 16009130]; DAB2IP (BioGRID) [PMID 20308539]; DACH1 (BioGRID) [PMID 23798621]; DACT1 (BioGRID) [PMID 32807901]; DAD1 (BioGRID) [PMID 32807901]; DAPK1 (BioGRID) [PMID 17339337]; DAPK3 (BioGRID) [PMID 15001356]; DAXX (IntAct/DIP/BioGRID/HPRD) [PMID 12482984, 12954772, 14557665, 15339933, 15364927, 16845383 and 7 more]; DAZAP2 (BioGRID) [PMID 33591310]; DBN1 (BioGRID) [PMID 25144556].
TP53 interacts with DBR1 (BioGRID) [PMID 32807901]; DCAF1 (BioGRID) [PMID 22184063, 27626385]; DCAF12 (BioGRID) [PMID 32807901]; DCAF13 (BioGRID) [PMID 36359803]; DCAF7 (BioGRID) [PMID 23443559]; DCD (BioGRID) [PMID 32807901]; DCLRE1C (BioGRID) [PMID 31900314]; DCN (BIND) [PMID 15735750, 15897882, 16009130]; DCP1A (BioGRID) [PMID 32807901]; DCST1 (BioGRID) [PMID 27249653]; DCTN2 (BioGRID) [PMID 15004035]; DCUN1D1 (BioGRID) [PMID 32807901]; DDB1 (BioGRID) [PMID 23443559, 32807901]; DDI2 (BioGRID) [PMID 32807901]; DDRGK1 (BioGRID) [PMID 32807901]; DDX1 (BioGRID) [PMID 31152661, 32807901]; DDX10 (BioGRID) [PMID 32807901]; DDX11 (BIND) [PMID 15735750, 15897882, 16009130]; DDX11L8 (BioGRID) [PMID 32807901]; DDX17 (IntAct/DIP/BioGRID) [PMID 15660129, 19626115, 32807901]; DDX18 (BIND/BioGRID) [PMID 15780936, 16009130, 32807901]; DDX20 (BioGRID) [PMID 22174681, 32807901]; DDX21 (BioGRID) [PMID 32807901]; DDX24 (BioGRID) [PMID 32807901]; DDX27 (BioGRID) [PMID 32807901].
TP53 interacts with DDX3X (BioGRID) [PMID 25144556, 32807901]; DDX46 (BioGRID) [PMID 32807901]; DDX5 (BIND/IntAct/DIP/BioGRID/HPRD) [PMID 15660129, 19626115, 20818423, 23443559, 24219989, 25144556 and 2 more]; DDX50 (BioGRID) [PMID 32807901]; DDX54 (BioGRID) [PMID 32807901]; DDX60 (IntAct/BioGRID) [PMID 34591612]; DECR1 (BioGRID) [PMID 31152661]; DEPDC5 (BIND) [PMID 14980218]; DGCR8 (DIP/BioGRID) [PMID 19626115, 34188037]; DGKZ (BioGRID) [PMID 23606744]; DHCR24 (BIND/BioGRID/HPRD) [PMID 15577914, 32807901]; DHFR (BioGRID/HPRD) [PMID 18451149]; DHRS4 (BioGRID) [PMID 25144556]; DHX15 (BioGRID) [PMID 32807901]; DHX16 (BioGRID) [PMID 32807901]; DHX30 (BioGRID) [PMID 32807901]; DHX36 (BioGRID) [PMID 32807901]; DHX9 (BioGRID) [PMID 31152661, 32807901]; DIS3 (BioGRID) [PMID 32807901]; DIS3L2 (BioGRID) [PMID 32807901]; DLEU1 (IntAct/BioGRID/HPRD) [PMID 16169070]; DLST (IntAct/BioGRID) [PMID 29128334]; DMC1 (BIND) [PMID 14980218]; DMTF1 (BioGRID) [PMID 22331460, 28406729]; DNAH10 (BioGRID) [PMID 32807901].
TP53 interacts with DNAH17 (BioGRID) [PMID 32807901]; DNAJA1 (IntAct/BioGRID) [PMID 23443559, 25144556, 27775703, 35140242]; DNAJA2 (IntAct/BioGRID) [PMID 23443559, 35140242]; DNAJA3 (IntAct/BioGRID) [PMID 34591612]; DNAJB1 (IntAct/BioGRID) [PMID 11707401, 24361594, 32097779, 34591612]; DNAJB6 (BioGRID) [PMID 20308539]; DNAJC28 (BIND) [PMID 14980218]; DNAJC7 (IntAct/BioGRID) [PMID 23261415, 33961781, 34591612, 34591642, 35140242]; DNM1L (IntAct) [PMID 34591642]; DNM2 (BioGRID) [PMID 32807901]; DNMT1 (BioGRID) [PMID 17991895, 23038753, 32807901]; DNMT3L (BioGRID) [PMID 24952347]; DOCK7 (BioGRID) [PMID 23443559]; DPH1 (BioGRID) [PMID 20308539]; DPP4 (BioGRID) [PMID 34709727]; DPP9 (BIND/BioGRID) [PMID 16009130, 32807901]; DPY19L1 (BioGRID) [PMID 32807901]; DRG1 (IntAct/BioGRID) [PMID 34591612]; DROSHA (IntAct/DIP) [PMID 19626115, 24219989]; DSC1 (BioGRID) [PMID 32807901]; DSC3 (BioGRID) [PMID 32807901]; DSCAM (BIND) [PMID 14980218]; DSG1 (BioGRID) [PMID 32807901]; DSG2 (BioGRID) [PMID 32807901]; DSP (BioGRID) [PMID 32807901].
TP53 interacts with DTL (BioGRID) [PMID 16861890, 32807901]; DTX3 (BioGRID) [PMID 35782979]; DUSP26 (IntAct) [PMID 20562916]; DVL2 (IntAct/BioGRID/HPRD) [PMID 16189514, 16713569, 27107012, 31515488]; DYNC1H1 (BioGRID) [PMID 32807901]; DYNC1I1 (IntAct) [PMID 16616141]; DYNC1I2 (BioGRID) [PMID 32807901]; DYRK2 (IntAct/BioGRID) [PMID 32707033]; DYTN (BioGRID) [PMID 32807901]; DZIP3 (BioGRID) [PMID 27249653]; E2F1 (BIND/BioGRID/HPRD) [PMID 8557038, 11739724, 16037820, 24076372]; E4F1 (BioGRID/HPRD) [PMID 10644996, 12446718, 16652157]; EAF2 (IntAct/BioGRID) [PMID 27107012]; EBAG9 (BIND) [PMID 14623878, 15607964, 15674334]; EBNA1BP2 (BioGRID) [PMID 23443559]; ECD (BioGRID) [PMID 23880345]; ECE2 (IntAct) [PMID 20227041]; ECRG4 (IntAct) [PMID 20227041]; ECT2 (BioGRID) [PMID 22990118]; EDEM1 (BioGRID) [PMID 32423001]; EEA1 (BioGRID) [PMID 12665691]; EEF1A1 (BIND/BioGRID) [PMID 15660129, 15674334, 15856012, 15989967, 16009130, 23443559 and 1 more]; EEF1AKMT4-ECE2 (IntAct) [PMID 20227041]; EEF2 (IntAct/BioGRID/HPRD) [PMID 12891704, 22653443, 32807901]; EFEMP2 (BioGRID/HPRD) [PMID 10380882].
TP53 interacts with EFTUD2 (BioGRID) [PMID 32807901]; EGLN3 (IntAct/BioGRID) [PMID 26972000, 30067985]; EGR1 (IntAct/BioGRID/HPRD) [PMID 11251186, 14744935, 15225550, 21325822]; EHD3 (BIND) [PMID 15780936, 16009130]; EHMT1 (BioGRID) [PMID 20118233, 20588255]; EHMT2 (BioGRID) [PMID 20118233]; EIF2AK2 (BioGRID/HPRD) [PMID 10348343, 19631745]; EIF2S2 (IntAct/BioGRID/HPRD) [PMID 16169070, 31152661]; EIF2S3 (BioGRID) [PMID 31152661]; EIF3A (BioGRID) [PMID 35831314]; EIF3B (BioGRID) [PMID 29653964, 32807901]; EIF3C (BioGRID) [PMID 32807901]; EIF3E (BioGRID) [PMID 29653964]; EIF3F (BioGRID) [PMID 29653964]; EIF3G (BioGRID) [PMID 29653964]; EIF3H (BioGRID) [PMID 29653964, 32807901]; EIF3I (BioGRID) [PMID 29653964]; EIF3L (BioGRID) [PMID 29653964]; EIF3M (BioGRID) [PMID 29653964]; EIF4B (BioGRID) [PMID 32807901]; EIF4E2 (BioGRID) [PMID 23443559]; EIF4ENIF1 (BIND) [PMID 14980218]; EIF5B (BioGRID) [PMID 25144556]; ELAVL1 (BioGRID) [PMID 14517280]; ELL (BioGRID/HPRD) [PMID 10358050, 32807901].
TP53 interacts with ELL3 (BioGRID) [PMID 26540344]; ELOVL1 (BioGRID) [PMID 32807901]; ELP2 (BioGRID) [PMID 32807901]; EMC1 (BioGRID) [PMID 32807901]; EML4 (BioGRID) [PMID 32807901]; ENAH (BioGRID) [PMID 23443559]; ENO2 (BIND) [PMID 15735750, 15897882, 16009130]; ENPP2 (BIND) [PMID 14623878, 15607964, 15674334]; EP300 (BIND/IntAct/DIP/BioGRID/HPRD) [PMID 9194564, 9194565, 9288740, 9652736, 9744860, 9809062 and 82 more]; EP400 (BioGRID) [PMID 9194565]; EPB41 (BioGRID) [PMID 32807901]; EPB41L2 (BioGRID) [PMID 32807901]; EPB41L3 (BioGRID) [PMID 32807901]; EPHA2 (BioGRID) [PMID 28205554]; EPHA3 (BioGRID/HPRD) [PMID 15355990]; EPPK1 (IntAct/BioGRID) [PMID 34591612]; EPRS1 (BioGRID) [PMID 32807901]; ERBB2 (BioGRID) [PMID 28205554]; ERBB4 (BioGRID) [PMID 20858735]; ERC1 (BIND) [PMID 15735750, 15897882, 16009130]; ERCC1 (BIND) [PMID 16009130]; ERCC2 (BIND/BioGRID) [PMID 7663514, 8612585, 16009130]; ERCC3 (BIND/BioGRID/HPRD) [PMID 7663514, 8612585, 12379483, 15780936, 16009130, 32807901 and 1 more]; ERCC6 (BioGRID/HPRD) [PMID 7663514, 10882116, 22032989]; ERCC8 (BioGRID) [PMID 22032989].